Organism: Drosophila melanogaster
Source: FlyEnrichr library GO Biological Process 2018
Set type: genes annotated to a Gene Ontology biological process

Genes (39):
- Mlp84B (Muscle LIM protein at 84B)
- ttk (tramtrack)
- Akap200 (A kinase anchor protein 200)
- sina (seven in absentia)
- aPKC (atypical protein kinase C)
- CG10068 (uncharacterized protein)
- par-1 (par-1)
- hid (head involution defective)
- Mlf (Myelodysplasia/myeloid leukemia factor)
- morgue (modifier of rpr and grim, ubiquitously expressed)
- Mks1 (Meckel syndrome, type 1)
- CG11438 (uncharacterized protein)
- hwt (heavyweight)
- gish (gilgamesh)
- ss (spineless)
- ds (dachsous)
- pros (prospero)
- fwd (four wheel drive)
- rl (rolled)
- sd (scalloped)
- Pten (Phosphatase and tensin homolog)
- eff (effete)
- baz (bazooka)
- smp-30 (Senescence marker protein-30)
- Drice (Death related ICE-like caspase)
- Dronc (Death regulator Nedd2-like caspase)
- tgo (tango)
- Dref (DNA replication-related element factor)
- sv (shaven)
- stan (starry night)
- aop (anterior open)
- sinah (sina homologue)
- Smox (Smad on X)
- tinc (tincar)
- CG15283 (uncharacterized protein)
- Dark (Death-associated APAF1-related killer)
- Pburs (Partner of Bursicon)
- CG31687 (uncharacterized protein)
- Vang (Van Gogh)

Set: regulation of organ morphogenesis (GO:2000027)
